MYBL1 (MYB proto-oncogene like 1)
Homo sapiens, ChEA3, GTEx co-expression library

Content: the 300 genes whose expression follows the factor's most closely across GTEx samples

Co-expressed genes (300):
PDK3, WIPF1, PYHIN1, CD160, ZAP70, KLRK1, SAMD3, FASLG, TBX21, CD96, CD247, FCRL6, KLRD1, KLRB1, KLRF1, GZMK, DLEU2, KLRG1, TIGIT, SH2D1A, ITK, ITGAL, LCK, SPOPL, KLRC4,
ANKRD44, PRF1, GZMM, TGFB1, CD244, GZMB, SH2D2A, GZMH, CD7, ZNF80, GZMA, XCL2, LAT, TXK, CTSW, IL12RB1, SLA2, CYTIP, NKG7, NCR3, GLIPR1, CD8A, TRAT1, SLFN12L, KCNA3,
CD3E, AKNA, CARD11, STK17A, PCED1B-AS1, CD6, CD5, CARD19, RUNX3, ANXA2R, MYO9B, ICOS, KLRC1, FHL5, CD40LG, JAK2, EOMES, PCED1B, ING1, PATL2, CXCR4, IL2RB, ARHGEF39, CD2, CD3D,
GPR18, CD3G, THEMIS, HSH2D, DOK2, HCST, CD28, NLRC3, CCR4, UBASH3A, CD69, RMC1, RASAL3, SMCHD1, FCHSD2, TASP1, TAGAP, XCL1, LCP2, IFNG, TSPAN32, CERKL, ZNF394, CBL, LY9,
GNLY, MICB, LINC02481, TRPV2, ADGRE5, GTPBP1, PTPN7, STK10, GPR171, KIR3DX1, ZBP1, RRN3P2, GZF1, CD8B, C12orf75, IL2RG, SYTL3, ZNF831, IKZF1, DENND1C, PTPRCAP, NCR1, MTMR8, ARHGAP45, PLAUR,
RASGRP2, HTR1B, FXYD5, TRAF3IP3, PCGF5, RUBCNL, RNF166, ARAP1-AS2, STK4, DCLRE1B, SUSD5, OSM, PIK3R5, KLRC3, BORCS5, TMIGD2, ABI3, MYO1G, KIR2DL3, LINC02325, LINC01882, TBXA2R, PLEK, IL10RA, HLA-B,
PTPN22, CD300A, TBC1D10C, SIGLEC17P, KIR3DL2, DENND3, GPR174, AOAH, FMNL1, LIM2, SIRPG, ITGB2-AS1, ACAP1, TNFRSF1B, SKAP1, CCR5, CD300E, ZNF433-AS1, LINC02384, HAVCR2, ADGRG5, PRMT2IP, P2RX1, SAP30, TENT4B,
ACTB, INPP5D, PTPRC, MSN, ATP10A, C11orf21, SCML4, FOXD2-AS1, PLCB2, GRAP2, RELT, CD37, APOBEC3D, RIPK2, TRIM38, TRABD2B, DOCK2, HCCAT5, ELL, GFI1, DGCR11, ARHGAP4, STK17B, H2AC11, FAM117A,
FOXC2, KIR2DL1, NFKBID, TMC8, LINC00402, RAP1B, HAUS8, APOBEC3G, RGS5, SIPA1, H1-3, LINC02561, RHOH, GNGT2, NMUR1, ITGB7, HCAR3, MCAM, RAB8B, ARID3B, NUTM2B-AS1, PRSS57, CORO7, KIR3DL1, LAX1,
ADCY7, LOXL1-AS1, UIMC1, PARVG, HIP1, SP140, RASSF1, PLCXD2, FCGR3A, FYB1, HBB, EMP3, SH2D1B, C5AR1, DHX34, GPR65, LTBP1, SHISAL2A, HBA2, COL14A1, NCKAP1L, SLAMF6, SCLT1, PARP8, USP4,
BTN2A1, ROCK1, GBP5, SEPTIN1, GNAI2, RILPL2, MXD1, SLC2A3, HEY2, FOXC1, FLT3LG, BCORP1, LINC00861, PIAS1, CACNA1C-AS2, ARHGEF1, HERPUD2, SUSD1, FOXL1, CSGALNACT2, NTF3, CNOT6L, TCF7, FGF13-AS1, LAIR2,
SNAP23, TMEM181, KLHDC4, FBXW4P1, PPP1R18, NRM, DUSP2, LIMD2, ERI1, CACNA1C-AS1, PSTPIP1, S1PR5, STAT4, RAC2, PIWIL4, KLF12, LINC00299, CD86, CEP78, DOCK10, LINC02398, TBX18, AMIGO2, TSPOAP1-AS1, ISG20
